Organism: Candida dubliniensis CD36
Source: Gene Ontology annotations
Aspect: cellular component
Evidence codes: IEA electronic annotation

Genes annotated directly (1):
- CDC42 (Rho family GTPase): located in, IEA

GO term: exocytic vesicle
A transport vesicle that mediates transport from an intracellular compartment to the plasma membrane, and fuses with the plasma membrane to release various cargo molecules, such as proteins or hormones, by exocytosis.
Identifier: GO:0070382
Synonyms: exocytic constitutive secretory pathway transport vesicle; exocytotic vesicle
Parent terms: is a transport vesicle; is a secretory vesicle
